# Pyruvate Dehydrogenase E2 Deficiency

Organism: Rattus norvegicus
Source: Rat Genome Database disease ontology annotations
Evidence codes: ISO sequence orthology

Pyruvate dehydrogenase E2 deficiency is caused by homozygous mutation in the DLAT gene on chromosome 11q23. (OMIM)

Genes annotated directly (1):
- Dlat (dihydrolipoamide S-acetyltransferase): ISO from CTD; ISO from OMIM; ISO from ClinVar PMID:16199547

Identifier: DOID:9008243
Synonyms: Dihydrolipoyl transacetylase; Lactic Acidemia due to Defect of E2 Lipoyl Transacetylase of the Pyruvate Dehydrogenase Complex; PDHDD
Parent terms: is a pyruvate decarboxylase deficiency; is a lactic acidosis
